Organism: Homo sapiens
Source: Enrichr library lncHUB lncRNA Co-Expression
Set type: genes whose expression correlates most with the named gene across public RNA-seq samples
Resource: https://amp.pharm.mssm.edu/lnchub/

Genes (100):
- ADAMTS14 (ADAM metallopeptidase with thrombospondin type 1 motif 14)
- ADAMTS4 (ADAM metallopeptidase with thrombospondin type 1 motif 4)
- ADAMTS5 (ADAM metallopeptidase with thrombospondin type 1 motif 5)
- ADGRD1 (adhesion G protein-coupled receptor D1)
- AFAP1 (actin filament associated protein 1)
- ANTXR1 (ANTXR cell adhesion molecule 1)
- ATXN1 (ataxin 1)
- BDKRB1 (bradykinin receptor B1)
- BMP1 (bone morphogenetic protein 1)
- C1QTNF1 (C1q and TNF related 1)
- C1R (complement C1r)
- CALB2 (calbindin 2)
- CAVIN1 (caveolae associated protein 1)
- CCDC80 (coiled-coil domain containing 80)
- CCIN (calicin)
- CD248 (CD248 molecule)
- CDH11 (cadherin 11)
- CDH15 (cadherin 15)
- CEP112 (centrosomal protein 112)
- CHRNA1 (cholinergic receptor nicotinic alpha 1 subunit)
- CLMP (CXADR like cell adhesion molecule)
- COL8A1 (collagen type VIII alpha 1 chain)
- CRISPLD2 (cysteine rich secretory protein LCCL domain containing 2)
- DCN (decorin)
- DCUN1D3 (defective in cullin neddylation 1 domain containing 3)
- DDR2 (discoidin domain receptor tyrosine kinase 2)
- DIRC1 (disrupted in renal carcinoma 1)
- DNAJB4 (DnaJ heat shock protein family (Hsp40) member B4)
- DOCK11 (dedicator of cytokinesis 11)
- EBF1 (EBF transcription factor 1)
- ECM2 (extracellular matrix protein 2)
- EFEMP1 (EGF-like fibulin extracellular matrix protein 1)
- EFEMP2 (EGF-like fibulin extracellular matrix protein 2)
- EVI5 (ecotropic viral integration site 5)
- FBN1 (fibrillin 1)
- FBXL13 (F-box and leucine rich repeat protein 13)
- FER (FER tyrosine kinase)
- FERMT2 (FERM domain containing kindlin 2)
- FEZ2 (fasciculation and elongation protein zeta 2)
- FGF7 (fibroblast growth factor 7)
- FLNC (filamin C)
- FLRT2 (fibronectin leucine rich transmembrane protein 2)
- FOLR2 (folate receptor beta)
- FSTL1 (follistatin like 1)
- GAS1 (growth arrest specific 1)
- GFPT2 (glutamine--fructose-6-phosphate transaminase 2)
- GJD4 (gap junction protein delta 4)
- GPR82 (G protein-coupled receptor 82)
- GPX8 (glutathione peroxidase 8 (putative))
- GXYLT2 (glucoside xylosyltransferase 2)
- HAS1 (hyaluronan synthase 1)
- HEG1 (heart development protein with EGF like domains 1)
- IGDCC4 (immunoglobulin superfamily DCC subclass member 4)
- ITLN1 (intelectin 1)
- ITLN2 (intelectin 2)
- ITSN1 (intersectin 1)
- KCTD10 (potassium channel tetramerization domain containing 10)
- LAMA2 (laminin subunit alpha 2)
- LAMA4 (laminin subunit alpha 4)
- LINC02881 (long independently transcribed non-coding RNA 2881)
- LPAR1 (lysophosphatidic acid receptor 1)
- LRP1 (LDL receptor related protein 1)
- LRRC17 (leucine rich repeat containing 17)
- MDFIC (MyoD family inhibitor domain containing)
- MEDAG (mesenteric estrogen dependent adipogenesis)
- MMP19 (matrix metallopeptidase 19)
- MMP2 (matrix metallopeptidase 2)
- MRC2 (mannose receptor C-type 2)
- MXRA8 (matrix remodeling associated 8)
- MYF5 (myogenic factor 5)
- MYMK (myomaker, myoblast fusion factor)
- MYOD1 (myogenic differentiation 1)
- OLFML1 (olfactomedin like 1)
- OR4F17 (olfactory receptor family 4 subfamily F member 17)
- OR4F4 (olfactory receptor family 4 subfamily F member 4)
- OR4F5 (olfactory receptor family 4 subfamily F member 5)
- PITX3 (paired like homeodomain 3)
- PLAAT5 (phospholipase A and acyltransferase 5)
- PLSCR4 (phospholipid scramblase 4)
- PLXDC2 (plexin domain containing 2)
- PODN (podocan)
- PRDM5 (PR/SET domain 5)
- PRG4 (proteoglycan 4)
- PROCR (protein C receptor)
- PTGIS (prostaglandin I2 synthase)
- PTPRQ (protein tyrosine phosphatase receptor type Q)
- RBMS1 (RNA binding motif single stranded interacting protein 1)
- RECK (reversion inducing cysteine rich protein with kazal motifs)
- RGL1 (ral guanine nucleotide dissociation stimulator like 1)
- SH3GLB1 (SH3 domain containing GRB2 like, endophilin B1)
- SSTR4 (somatostatin receptor 4)
- STX2 (syntaxin 2)
- SULF1 (sulfatase 1)
- TBC1D2B (TBC1 domain family member 2B)
- TEAD1 (TEA domain transcription factor 1)
- TEX26 (testis expressed 26)
- THBS1 (thrombospondin 1)
- TIMP1 (TIMP metallopeptidase inhibitor 1)
- TSHZ3 (teashirt zinc finger homeobox 3)
- ZFPM2 (zinc finger protein, FOG family member 2)

Gene list: TEX26-AS1
